CREB1 (cAMP responsive element binding protein 1) (part 5 of 9)
Homo sapiens, UniBind robust binding sites

Method: ChIP-seq peaks with a well-placed motif match, within 1000 bases of a transcription start site; from most of the collection's experiments

Genes with a site, most supported first, continued:
ENSG00000289990, ENSG00000255007, MDK, PACSIN3, GLYATL1-AS1, ENSG00000288788, DTX4, LINC02733, GANAB, LBHD1, UQCC3, MIR6514, ZFTA, PLCB3, AP005273.1, EHD1, MIR194-2HG, TM7SF2, AP003068.1, TIGD3, ENSG00000289231, ENSG00000278217, LTBP3, CFL1, EFEMP2,
DRAP1, C11orf68, AP001885.2, CLCF1, ENSG00000256514, AP003419.3, CORO1B, NUDT8, FAM86C2P, ENSG00000254610, ENSG00000290995, CPT1A, ENSG00000255606, FAM86C1P, ENSG00000291186, RNF121, XNDC1N, XNDC1N-ZNF705EP-ALG1L9P, ENSG00000256347, P4HA3, P4HA3-AS1, RNF169, AP001972.4, KLHL35, SERPINH1,
TSKU, TSKU-AS1, INTS4, KCTD14, ALG8, KCTD21-AS1, USP35, KCTD21, DLG2, TMEM126B, SYTL2, ENSG00000254699, HIKESHI, FZD4, FZD4-DT, CTSC, LOC101929174, SMCO4, ENSG00000250519, ENDOD1, SESN3, FDX1, ZW10, HTR3A, AP002755.1,
BUD13, BUD13-DT, CEP164, AP000892.1, JAML, ARCN1, CENATAC, ENSG00000255121, C2CD2L, MCAM, LOC124900316, TRIM29, GRIK4, TBCEL, SORL1-AS1, SLC37A2, DDX25, PUS3, GSEC, LOC105369558, ETS1, MIR6090, NFRKB, LINC02730, RAD52,
MIR3649, AKAP3, NDUFA9, ENSG00000255639, LTBR, TAPBPL, CD27-AS1, ENSG00000269968, NOP2, LOC100419928, FAM86FP, AC092745.5, LOC105369728, ENSG00000291107, STYK1, IQSEC3P2, MANSC1, CREBL2, CDKN1B, ENSG00000244573, ENSG00000290040, LINC02955, BCAT1, ENSG00000255921, DNAI7,
ETFRF1, BHLHE41, AC022509.4, ITPR2, IPO8, AC012673.1, CAPRIN2, LINC00941, AC010198.1, ENSG00000233381, RESF1, ENSG00000255760, FGD4, CPNE8, ENSG00000257718, VDR, AC121338.2, FKBP11, ARF3, ENSG00000272822, TROAP, AQP6, SCN8A, KRT80, AC121757.1,
IGFBP6, RARG, HOXC13-AS, SMUG1, ENSG00000289854, OR10AE3P, RAB5B, IL23A, SNORD59A, AC026120.3, NAB2, MBD6, MIRLET7I, LINC01465, RXYLT1-AS1, RASSF3, RASSF3-AS1, WIF1, LLPH, LLPH-DT, KCNMB4, CAPS2, PAWR, LIN7A, DUSP6,
ENSG00000258271, SOCS2, SOCS2-AS1, SLC9A7P1, GAS2L3, UTP20, APPL2, AC078874.1, NUAK1, VPS29, TCTN1, TRAFD1, HECTD4, RBM19, MED13L, AC079384.1, AC125603.1, NOS1, PRKAB1, PRKAB1-AS1, COX6A1, ENSG00000111780, CABP1, CABP1-DT, UNC119B,
ENSG00000279001, CAMKK2, AC027290.1, CDK2AP1, CCDC92, ZNF664, ENSG00000274874, DHX37, AC138466.1, PXMP2, POLE, ENSG00000256632, ANKLE2, SPATA13, FLT1, ENSG00000279393, LINC00365, LINC00426, B3GLCT, AL138708.1, STARD13, AL627232.1, LINC02343, COG6, SUGT1P3,
WBP4, KBTBD7, ENSG00000226519, RUBCNL, LRCH1, EBPL, KLF12, LMO7, FBXL3, SLAIN1, POU4F1, ENSG00000278580, ENSG00000289878, GPR180, CLDN10, DOCK9, FGF14-IT1, FGF14-AS2, ARGLU1, ENSG00000272274, TPPP2, TRAV8-2, ENSG00000280129, THTPA, PCK2,
EMC9, IRF9, RABGGTA, AL096870.6, AL096870.8, GZMB, NOVA1, NOVA1-DT, ARHGAP5, ENSG00000259022, GEMIN2, MIA2, MIA2-AS1, ENSG00000258568, L2HGDH, NIN, PYGL, GNG2, CDKN3, SAMD4A, ENSG00000285774, LOC101927690, LRRC9, AL133299.1, PRKCH-AS1,
KCNH5, SYNE2, MIR5694, PLEKHH1, ENSG00000239544, MIR4505, DLST, MLH3, ACYP1, AC007686.4, NRXN3, DIO2, DIO2-AS1, TTC8, LINC02321, DGLUCY, CHGA, ASB2, CCDC197, DDX24, IFI27L1, AL049839.3, GSC, ENSG00000285205, CLMN,
LINC02292, AL160313.1, ENSG00000258666, ENSG00000225746, TNFAIP2, ENSG00000259717, ZFYVE21, XRCC3, MIR4710, JAG2, SNRPN, ENSG00000214265, SNURF, FMN1, MEIS2, IVD, BAHD1, ITPKA, TYRO3, CDAN1, ELL3, FRMD5, AC090527.3, GABPB1, ENSG00000244879,
GABPB1-IT1, TMOD2, AC026770.1, RNU6-90P, LOC107983981, NEDD4, MNS1, RNU6-212P, RORA, AC009560.1, AC013553.3, DIS3L, DIS3L-AS1, SMAD3-AS1, PIAS1, CALML4, FEM1B, ENSG00000260657, LOXL1-AS1, STRA6, CYP11A1, ENSG00000261821, ARID3B, CSK, FAM219B,
RPP25, PPCDC, PRMT2IP, ETFA, RPL21P116, RASGRF1, MINAR1, AKAP13, DET1, ENSG00000173867, LINC01586, AEN, ABHD2, AC013565.3, RNU7-195P, IDH2, ENSG00000259685, CRTC3, SV2B, MCTP2, ARRDC4, IGF1R, ENSG00000259341, ADAMTS17, SNRPA1,
SNRPA1-DT, TM2D3, ENSG00000289028, POLR3K, SNRNP25, NPRL3, NME4, STUB1, STUB1-DT, LMF1, SSTR5, SSTR5-AS1, CACNA1H, BAIAP3, TELO2, NDUFB10, GFER, MLST8, ABCA3, ELOB, AC092117.1, AC108134.2, ENSG00000288935, PAM16, CARHSP1,
CARHSP1-DT, AC012178.1, DEXI, SNX29, NPIPB2, MIR193BHG, MIR365A, PDXDC1, AC026401.1, ENSG00000260352, KNOP1, IQCK, PDZD9, EEF2K, USP31, COG7, LOC124903667, IL21R, XPO6, AC145285.6, ENSG00000205534, ENSG00000279583, KIF22, PRRT2, ENSG00000238045,
ENSG00000280893, KCTD13, ENSG00000247735, GDPD3, MAPK3, CORO1A, ZNF771, ENSG00000261332, SETD1A, AC135048.3, VKORC1, AC074050.2, CLUHP3, KRABD5, ZNF267, NETO2, LOC105371240, NKD1, LINC02168, LPCAT2, AMFR, DOK4, ADGRG1, MMP15, CSNK2A2,
AC009107.1, NDRG4, CKLF, CKLF-CMTM1, DYNC1LI2, DYNC1LI2-DT, CBFB, ELMO3, LRRC36, GFOD2, EDC4, SLC12A4, NFATC3, EXOSC6, ENSG00000261348, AC010547.2, PHLPP2, AC009097.4, ENSG00000261227, KARS1, ENSG00000166848, NUDT7, GCSH, ENSG00000260643, ENSG00000284512,
CLMB, ZCCHC14, ZCCHC14-DT, ZFPM1, LINC02166, DEF8, YWHAE, MYO1C, RILP, DPH1, SRR, CCDC92B, RAP1GAP2, EMC6, TAX1BP3, MYBBP1A, SPAG7, AC004771.4, KIF1C, INCA1, ZFP3, ZFP3-DT, LOC105371509, PIMREG, NLGN2,
FXR2, DNAH2, AC129492.2, ENSG00000214999, BORCS6, KRABD2, RPL26, ENSG00000263809, ENSG00000288750, STX8, RCVRN, GAS7, ENSG00000264176, AC015908.2, ENSG00000289964, MAP2K4, RPL21P122, PMP22, CENPV, AC093484.2, SNORD49A, AC093484.4, CCDC144A, ENSG00000266302, RAI1,
FLII, ENSG00000154874, ENSG00000291090, ULK2, AC015726.2, SPECC1-DT, PYY2, PROCA1, RPL23A, SNORD42B, AC010761.2, LOC101927018, ABHD15, TP53I13, ENSG00000290082, AC005562.1, ENSG00000248121, ENSG00000290395, ATAD5, RPS17P3, RNF135, AC138207.4, AC003101.2, LRRC37B, ENSG00000264300,
RHBDL3, MYO1D-DT, ENSG00000267312, MRM1, ENSG00000289110, MED24, CDC6, ENSG00000278918, RAB5C, ENSG00000267261, ENSG00000267658, STAT5B, AC099811.5, AC100793.2, ETV4, MPP3, PYY, NAGS, ENSG00000267750, MEIOC, AC015936.2, TBKBP1, CBX1, IGF2BP1, AC091133.3,
RSAD1, SPATA20, SCPEP1, SUPT4H1, RNF43, MRC2, LOC107985020, STRADA, ICAM2, POLG2, ENSG00000291117, LRRC37A3, AC007448.5, ABCA8, KCNJ16, RPL38, GPRC5C, SLC16A5, NT5C, ENSG00000279035, MRPL38, FBF1, SRP68, LOC105274304, MGAT5B,
LINC01987, SOCS3, ENSG00000289922, C1QTNF1, SLC26A11, SGSH, BAHCC1, FAAP100, SLC25A10, NPB, PCYT2, MAFG-AS1, LINC01970, CYBC1, AP001178.3, LPIN2, ARHGAP28, ENSG00000266441, AP001033.3, PPP4R1, ENSG00000280302, ENSG00000289550, LDLRAD4-AS3, MIR4526, ROCK1,
ABHD3, AC011731.1, RIOK3, DSG2, B4GALT6, ZNF396, TPGS2, KIAA1328, PSTPIP2, HAUS1, RPL17-C18orf32, RPL17, SNORD58B, LIPG, MYO5B, CFAP53, TCF4, KDSR, KDSR-DT, HSBP1L1, SHC2, TPGS1, ENSG00000266933, MED16, RNU6-9,
UQCR11, ENSG00000267059, IZUMO4, MOB3A, TLE6, TLE2, TLE5, GNA11, GNA15-DT, PIP5K1C, MAP2K2, TICAM1, NRTN, RFX2, MLLT1, TUBB4A, INSR, CAMSAP3, ENSG00000269711, CTXN1, ENSG00000269139, KANK3, ZNF414, ACTL9, ZNF699,
ZNF559, ZNF559-ZNF177, OLFM2, ANGPTL6, AP1M2, CNN1, ZNF441, ZNF433-AS1, ENSG00000196826, ENSG00000230310, ZNF564, WDR83OS, ENSG00000269590, TRIR, NFIX, ZSWIM4, PALM3, MIR1199, ENSG00000141858, EPS15L1, ENSG00000289330, GDF15, HOMER3, ZNF506, ENSG00000267581,
ZNF430, ENSG00000269107, ENSG00000283201, ZNF675, LOC105372348, URI1, PDCD5, RHPN2, FXYD7, DMKN, ETV2, APLP1, SYNE4, CAPNS1, LINC00665, ZFP14, AC092295.1, ZNF260, ENSG00000291239, ZNF420, AC010632.1, PPP1R14A, TSLIG3C, ZFP36, ENSG00000255730,
RPS19, ATP1A3, ENSG00000285505, ZNF526, ZNF234, ENSG00000289428, ZNF227, ZNF235, APOE, ZNF296, POLR1G, FOXA3, CCDC8, SLC1A5, MIR3190, MIR3191, INAFM1, ENSG00000278999, SYNGR4, TMEM143, FLT3LG, ENSG00000273189, SNORD35B, MIR150, FUZ,
IZUMO2, ENSG00000142539, ENSG00000267905, SPACA6, HAS1, ZNF841, ZNF480, AC010320.3, ZNF880, MIR4752, EPS8L1, PTPRH, AC010327.5, AC010327.7, ZNF579, ZNF787, ZNF667, ZNF71, ZIM2-AS1, ZIM2, ZNF549, ZIK1, ZNF551, ENSG00000269026, ENSG00000288830,
ERVK3-1, RNF225, ZNF324B, GRHL1, ROCK2, MIR3681HG, DDX1, RDH14, PUM2, ENSG00000290108, AC012065.1, TP53I3, PFN4, DNMT3A, MAPRE3, AGBL5-AS1, CGREF1, SLC5A6, ATRAID, CAD, SPATA31H1, YIPF4, CYP1B1-AS1, ENSG00000271443, DHX57,
MORN2, MAP4K3, MAP4K3-DT, KCNG3, LRPPRC, ENSG00000288707, KCNK12, CHAC2, RPS27A, CLHC1, ENSG00000233723, SANBR, USP34, USP34-DT, ENSG00000289943, ANTXR1, PCYOX1, TGFA, OR7E46P, EMX1, DGUOK-AS1, MTHFD2, GCFC2, AC005034.6, PARTICL,
MAT2A, USP39, IMMT, AC009309.1, RNU2-63P, LOC105374852, KRCC1, MRPS5, ENSG00000291176, ANKRD39, RNF149, MIR5696, SLC67A2, TMEM182, MRPS9, MRPS9-AS2, NCK2, LIMS1, ANAPC1, MERTK, CCDC93, ENSG00000279227, ENSG00000226856, BIN1, LINC02572,
ENSG00000286957, NCKAP5, MGAT5, SPOPL, ENSG00000228043, AC104777.2, STAM2, AC079790.2, GALNT13, RBMS1, MIR4785, COBLL1, AC019197.1, SP3, AC010680.5, CERKL, ITGAV, FAM171B, CALCRL, NEMP2, NEMP2-DT, STAT4, MYO1B, MYO1B-AS1, PGAP1,
ENSG00000213104, BZW1, BZW1-AS1, CASP8, FZD7, AC069148.1, AC064836.3, CARF, WDR12, INO80D, ENSG00000227946, KLF7, MIR7845, ENSG00000233143, DIRC3, CFAP65, MIR3131, ABCB6, STK11IP, LOC105373888, ENSG00000231802, CT75, AGFG1, MIR5703, SP110,
DIS3L2, EFHD1, RAB17, RAB17-DT, AL034548.1, TRIB3, EBF4, SLC4A11, AL109976.1, DNAAF9, PRND, AL133396.2, JAG1, KAT14, PET117, SLC24A3-AS1, FOXA2, POFUT1, PLAGL2, NOL4L, COMMD7, ENSG00000285382, ACTL10, NECAB3, AL121906.1,
ZNF341, LOC124904890, XPOTP1, EDEM2, RBM39, ENSG00000289872, AAR2, NDRG3, MTCL2, BLCAP, PABPC1L, LOC100131496, B4GALT5, SNAI1, ENSG00000287886, ENSG00000236352, PFDN4, NELFCD, ENSG00000285091, ATP5F1E, ENSG00000236527, ENSG00000272259, FNDC11, STMN3, RTEL1,
DNAJC5, ZNF512B, SAMD10, NPBWR2, NRIP1, MIR99AHG, MRPL39, ADAMTS1, TIAM1, SCAF4, IFNAR2, IFNAR2-IL10RB, ENSG00000223799, IL10RB, IFNAR1, ENSG00000289238, DNAJC28, KCNE1, ENSG00000159216, AP001432.1, LCA5L, MX2, ENSG00000289322, TFF1, SLC37A1,
AGPAT3, LRRC3, LRRC3-DT, TSPEAR-AS1, ENSG00000182912, SPATC1L, ENSG00000228404, LSS, MCM3AP-AS1, HDHD5, HDHD5-AS1, ENSG00000232305, MICAL3, USP18, ZDHHC8, LZTR1, AC002470.1, LRRC74B, ENSG00000206145, ENSG00000290799, SDF2L1, ENSG00000284630, ENSG00000224086, CHCHD10, DERL3,
KIAA1671, ASPHD2, HSCB, ZNRF3-AS1, NEFH, AC000035.1, ASCC2, LOC105372988, ENSG00000289888, OSBP2, LIMK2, PATZ1, ENSG00000213888, RFPL2, SLC5A4-AS1, LARGE1, MCM5, Z95114.4, PLA2G6, CBY1, FAM227A, TOMM22, ENSG00000228274, CBX6, AL031590.1,
SGSM3, ZC3H7B, CENPM, SAMM50, PARVB, SMC1B, RIBC2, LOC730668, PPARA, GTSE1, GTSE1-DT, CERK, LINC00898, EPIC1, SCO2, ENSG00000251322, SETMAR, ITPR1-DT, LOC124906209, OGG1, CAMK1, PRRT3, AC022007.1, TATDN2, ENSG00000272410,
ENSG00000289763, HRH1, LOC102723663, VGLL4, TSEN2, ENSG00000223398, LINC00620, CAPN7, COL6A4P1, RFTN1, KAT2B, CMC1, TGFBR2, GPD1L, ENSG00000290046, PLCD1, ACVR2B-AS1, SCN5A, ENSG00000231243, AC099332.1, MYRIP, ENSG00000289169, CCK, POMGNT2, C3orf86P,
ZNF660, ENSG00000226933, ENSG00000288718, CSPG5, PLXNB1, C3orf62, RHOA, TCTA, ENSG00000290318, AMT, NICN1, ENSG00000283189, RNF123, MST1, INKA1, RBM6, SLC38A3, CISH, PARP3, RRP9, NT5DC2, NEK4, CACNA1D, IL17RD, AC137936.1,
PSMD6, PRICKLE2, SUCLG2, SUCLG2-DT, FRMD4B, ROBO2, AC117462.1, GBE1, ARL6, LOC124906343, SENP7, CD47, NECTIN3, ENSG00000242242, PHLDB2, AC092468.1, ENSG00000243276, POGLUT1, TIMMDC1, ENSG00000272662, ADCY5, HACD2, ENSG00000239523, CCDC14, SNX4,
OSBPL11, ALG1L1P, DNAJB8, RAB43, CNBP, LOC105374101, MBD4, IFT122, TMCC1, TMCC1-DT, ASTE1, NEK11, PIK3CB, FOXL2, FOXL2NB, PAQR9, PAQR9-AS1, PLOD2, LOC101928105, P2RY1, LINC02029, VEPH1, GFM1, IL12A, PPM1L,
AC112770.1, ZBBX, LAMP3, PSMD2, CHRD, MAGEF1, LOC107986163, VPS8, DGKG, ST6GAL1, SST, TPRG1, ENSG00000234076, ENSG00000214145, TMEM44, LOC124909475, DYNLT2B, TM4SF19-AS1, ENSG00000272741, PIGX, CEP19, AC128709.1, ZNF718, SLC49A3, SLC26A1,
FAM53A, ASPNAT, NOP14, GRK4, DOK7, CLNK, FBXL5, CCDC149, TBC1D19, RELL1, UBE2K, PDS5A, RBM47, COMMD8, LOC107986277, EXOC1, RUFY3, AC009570.1, FRAS1, NKX6-1, BMPR1B, SLC39A8, MANBA, CXXC4-AS1, PAPSS1,
MCUB, ALPK1, ANK2, AC053545.1, LINC02615, LOC101927259, AC112236.2, ENSG00000290022, ENSG00000250698, CLGN, ENSG00000245112, SMAD1, FHIP1A, FHIP1A-DT, TMEM154, TRIM2, ENSG00000288637, SMIM31, AC080188.1, SH3RF1, HPF1, SAP30, SAP30-DT, HAND2-AS1, HAND2,
ENSG00000286256, CEP72, ENSG00000249650, AC122719.3, ENSG00000279908, MED10, ENSG00000287031, LINC02236, AC091965.4, RICTOR, ENSG00000289196, SELENOP, AC008875.3, CCL28, ISL1, ISL1-DT, ARL15, ENSG00000288957, MCIDAS, MAP3K1, PDE4D, ERCC8, NDUFAF2, TRIM23, TRAPPC13,
SHLD3, ENSG00000249085, FCHO2, ENSG00000272081, FAM169A, ENSG00000271714, WDR41, TBCA, ENSG00000250330, MSH3, DHFR, COX7C, TMEM161B-DT, ADGRV1, ARRDC3, NR2F1, ENSG00000287180, GGCTP1, LNPEP, NREP, ENSG00000224032, SNORA13, APC, SEMA6A-AS2, DMXL1,
FAM170A, LINC02863, ENSG00000288758, AC010307.3, PKD2L2, ENSG00000250159, PCDHGB7, PCDHGC3, HDAC3, PCDH1, SPRY4, LINC01844, PPARGC1B, HMGXB3, TIGD6, NDST1, ANXA6, MFAP3, FAM114A2, CYFIP2, CCNG1, ENSG00000254186, LOC100128059, FBXW11, ENSG00000288799,
STK10, SH3PXD2B, AC008429.3, STC2, CPEB4, RN7SL684P, EIF4E1B, UIMC1, RAB24, PRELID1, LMAN2, PRR7, DBN1, RMND5B, ZNF354A, MAML1, MRNIP, MRNIP-DT, AC008443.9, LINC01600, LINC02521, WRNIP1, TUBB2B, ENSG00000288840, PXDC1,
ENSG00000270504, AL136361.1, DSP, DSP-AS1, BMP6, TFAP2A, GCNT2, MAK, SYCP2L, NEDD9, AL022724.2, RN7SKP204, ATXN1, ENSG00000229931, ENSG00000289863, STMND1, MBOAT1, ENSG00000227803, ENSG00000289981, RIPOR2, SCGN, ENSG00000290217, LINC02980, H2AC4, H4C3,
H4C6, H4C9, ZNF204P, AL021918.3, H1-5, SCAND3-AS1, TRIM27, RPP21, FLOT1, ENSG00000272273, IER3, MICB, MCCD1, VARS1, ENSG00000196301, LINC03219, ENSG00000289559, SLC39A7, RXRB, RGL2, DAXX, SYNGAP1, DEF6, ENSG00000216412, ZFAND3-DT,
KCNK5, DAAM2, FOXP4, ENSG00000124593, FRS3, PRICKLE4, USP49, DNPH1, ZNF318, ENSG00000287055, CLIC5, ENPP4, AL035701.1, PTCHD4, AL353138.1, LOC100421158, MCM3, TRAM2, TRAM2-AS1, LOC730101, GCLC, ADGRB3, ENSG00000230910, LOC127898563, OGFRL1,
LOC100422453, DDX43, OOEP, LINC02542, CNR1, POU3F2, FAXC, HACE1, ENSG00000271099, LIN28B, LIN28B-AS1, ENSG00000290011, ENSG00000286084, CRYBG1, AL356859.1, BEND3, SOBP, SNX3, ENSG00000286562, LINC02527, MARCKS, MED23, LINC01013, STX7, PDE7B-AS1,
PERP, ARFGEF3, REPS1, ABRACL, CITED2, ADGRG6, FUCA2, PHACTR2, ENSG00000276680, RAB32, ENSG00000236591, AKAP12, ZBTB2, SYNE1, VIP, SRP72P2, AL627422.2, ACAT2, SOD2-OT1, LOC124901499, PRR18, LOC107986669, LINC01558, AFDN, LINC03014,
LINC03015, PDGFA-DT, UNCX, CHST12, LOC107986760, CYTH3, GLCCI1, COXFA4, AC007029.1, PHF14, MACC1, GIRGL, CCDC126, AC006026.3, SNX10, ENSG00000227014, PLEKHA8, SLC25A5P5, AVL9, FKBP9, DPY19L1, DPY19L2P1, ELMO1, SFRP4, RALA,
AC004837.4, ENSG00000289403, POLM, ZPBP, ENSG00000287521, VOPP1, ENSG00000223475, SUMF2, ENSG00000239985, CCT6A3P, ZNF92, MLXIPL, EIF4H, ZP3, POMZP3, MAGI2-AS3, ELAPOR2, AC003991.1, STEAP2, STEAP2-AS1, FAM133B, VPS50, CALCR, COL1A2, SDHAF3,
BRI3, TAF6, CNPY4, MBLAC1, AC073842.2, TRAPPC14, PCOLCE, SLC12A9, SLC12A9-AS1, CUX1, FAM185A, AC105052.5, FBXL13, ARMC10, RELN, AC005050.3, PRKAR2B, LSMEM1, MIR6132, CADPS2, IMPDH1, CALU, KLF14, AC083862.3, ZC3HAV1L,
SOFU1, RNY3, SMARCD3, NUB1, GALNTL5, FABP5P3, LOC105375594, ENSG00000279852, PRAG1, LOC101929269, TDH-AS1, BLK, NEIL2, FGL1, FHIP2B, NKX3-1, TRIM35, PTK2B, EPHX2, ESCO2, ZNF395, INTS9, HMBOX1, EIF4EBP1, ENSG00000289853,
FNTA, POMK, MCM4, PRKDC, RB1CC1, ENSG00000288818, ENSG00000287301, NSMAF, AC068389.1, ENSG00000253894, MIR124-2HG, AC084082.1, MCMDC2, ZFHX4, PAG1, CPNE3, DECR1, MIR4661, RBM12B, RBM12B-DT, RBM12B-AS1, KCNS2, ENSG00000202360, GRHL2, GRHL2-DT,
ENSG00000289048, ENSG00000253633, TRPS1, MAL2, AC100872.2, AC016405.2, TBC1D31, ENSG00000253438, ENSG00000253543, PCAT2, CASC11, LINC02912, KHDRBS3, AC040914.1, TSNARE1, AC134682.1, LYNX1, NAPRT, ENSG00000279605, SACK1H, IQANK1, MIR4664, EPPK1, GRINA, GPAA1,
COMMD5, KANK1, ENSG00000237553, CD274, PTPRD-AS1, AL137017.1, TTC39B, PSIP1, HAUS6, PLIN2, MLLT3, KLHL9, MTAP, ENSG00000264545, ELAVL2, AL161628.1, AQP3, SPATA31G1, FANCG, RUSC2, OR13E1P, DCAF10, SLC25A51, ENSG00000255872, ENSG00000291061,
ENSG00000180071, ENSG00000204860, PSAT1, FRMD3-AS1, LINC02872, SPIN1, LOC124902204, ENSG00000285907, GADD45G, LINC01508, DIRAS2, FBP1, PTCH1, AL161729.1, AL589843.1, HEMGN, TRIM14, MSANTD3, FSD1L, ENSG00000279609, TMEM245, ECPAS, PTGR1, RNU6-1013P, SUSD1,
ENSG00000225513, HDHD3, ENSG00000233516, CDK5RAP2, MEGF9, C5, RN7SL181P, STOM, LOC102723324, LHX6, ZBTB6, GAPVD1, MAPKAP1, LMX1B-DT, LMX1B, ZNF79, NIBAN2, TRUB2, COQ4, MIGA2, DOLPP1, AL592211.2, LINC01503, AL353803.4, FUBP3,
AIF1L, FAM163B, LINC01502, CAMSAP1, ENSG00000238058, RABL6, ENTPD2, AL807752.3, UAP1L1, TPRN, RNF229, NELFB, TOR4A, AL672277.1, ASB9, CA5B, GRPR, CTPS2, RPL12P49, CDKL5, PPEF1, SH3KBP1, RPS6KA3, DDX53, AL592164.1,
BCOR, SLC9A7, JADE3, RGN, TIMP1, ZNF630, AC244636.3, PRAF2, SYP-AS1, CLCN5, CCNB3, MAGED1, FAM156A, KANTR, HSD17B10, FAM120C, VCF2, FOXO4, ZMYM3, FTX, PBDC1, ITM2A, ARMCX4, BEX1, FAM199X,
RNF128, PGRMC1, ENSG00000101883, NKAPP1, C1GALT1C1, SMARCA1, OCRL, AIFM1, AL139234.1, SLC25A14, ENOX2, STK26, MBNL3, INTS6L, INTS6L-AS1, RBMX, FGF13, AL109653.3, GABRQ, CSAG1, MAGEA12, CSAG4, SLC6A8, IRAK1, MIR718,
AC245140.3, GDI1, IL9R, AC006157.1, UTY, TXLNGY, BCORP1, KDM5D, KDM5D-DT, FAM87B, ENSG00000290784, ENSG00000272438, SAMD11, AL645608.7, C1orf159, LINC01342, FNDC10, ENSG00000286989, NADK, PRKCZ, AL139246.4, PANK4, PRXL2B, TP73, SMIM1,
AL365330.1, LRRC47, ENSG00000226944, RNF207, ESPN, RNU1-8P, AL034417.4, GPR157, PIK3CD, LZIC, NMNAT1, AL357140.2, TMEM274P, AL139424.3, AL354956.1, FBXO2, FBXO44, AGTRAP, C1orf167, TNFRSF8, KAZN, TMEM82, ENSG00000224321, NECAP2, CROCCP3,
ENSG00000186301, CROCCP2, ATP13A2, ENSG00000288636, PADI2, PADI1, ARHGEF10L, ENSG00000235282, IFFO2, RPS4XP4, PINK1, MIR6084, ECE1, ENSG00000228823, LACTBL1, HNRNPR, HMGCL, FUCA1, RUNX3, UBXN11, ZNF683, NUDC, NPM1P39, MAP3K6, LOC105376892,
PPP1R8, ENSG00000286433, XKR8, AL512288.1, PHACTR4, SNORA73A, SNORA73B, TRNAU1AP, ENSG00000229388, LINC01778, RN7SL371P, PUM1, EEF1A1P46, ENSG00000284543, PTP4A2, LOC128031832, KPNA6, FAM229A, SYNC, AZIN2, TRIM62, ENSG00000233246, RPL12P45, ZMYM4, MAP7D1,
EVA1B, AL596257.1, AC117945.1, LOC124904023, GRIK3, MIR6732, ENSG00000230955, POU3F1, MIR3659HG, PPIEL, LOC130932201, TRIT1, CAP1, TMCO2, ENSG00000290111, KCNQ4, CFAP144, PTPRF, IPO13, ENSG00000288573, DPH2, RNU5E-6P, PTCH2, ENSG00000226499, ZSWIM5,
HPDL, TESK2, ENSG00000288208, PRDX1, POMGNT1, ENSG00000291138, DMBX1, TMEM275, TAL1, SLC5A9, RAB3B, BTF3L4, ENSG00000224680, GPX7, ZYG11B, LRP8, ENSG00000225675, IFT25, LRRC42, MIR4781, ENSG00000284686, PRKAA2, TACSTD2, NFIA-AS1, KANK4,
USP1, DOCK7, DOCK7-DT, LINC00466, MIR6068, RAVER2, AK4, LEPR, GNG12-AS1, COX6B1P7, LRRC7, PTGER3, ERICH3-AS1, ST6GALNAC5, GIPC2, ENSG00000280099, DDAH1, ENSG00000267561, LRRC8D, ENSG00000272931, LINC02609, ENSG00000225446, ENSG00000232882, EPHX4, ENSG00000289483,
SETSIP, F3, ENSG00000288736, ENSG00000235501, SNX7, PLPPR5, FRRS1, AGL, AL589990.1, ENSG00000225938, PRMT6, NTNG1, ENSG00000289612, ENSG00000228054, ELAPOR1, CFAP276, EPS8L3, CYMP-AS1, KCNA2, CD53, CIMAP3, RAP1A, LOC100421402, PTPN22, ENSG00000225650,
NR1H5P, MAB21L3, AL136376.1, IGSF3, TTF2, CD101-AS1, SPAG17, LOC105378930, NOTCH2P1, RNVU1-19, AC253572.2, RNVU1-4, RNVU1-28, PIAS3, POLR3GL, ANKRD34A, ENSG00000235988, C1orf54, CIART, ADAMTSL4, MIR4257, TIPE2, SELENBP1, TUFT1, AL365436.2,
S100A10, AL450992.1, FLG-AS1, LCE6A, SPRR1A, S100A6, NPR1, AL358472.3, AQP10, IL6R-AS1, MIR4258, FLAD1, ZBTB7B, EFNA4, EFNA4-EFNA3, ASH1L, LAMTOR2, UBQLN4, GLMP, NES, NTRK1, SH2D2A, AL138899.1, OR6K3, AIM2,
RNA5SP60, SLAMF9, AL121985.1, ENSG00000235101, ARHGAP30, USP21, AL590714.1, AL831711.1, HSD17B7, PBX1, LRRC52, CD247, MPZL1, CCDC181, SELL, NTMT2, LINC01142, ENSG00000235303, ENSG00000270084, ENSG00000120341, CRYZL2P, ENSG00000273062, TOR3A, ABL2, ENSG00000227141,
QSOX1, LHX4, ENSG00000289573, TEDDM1, LINC00272, NPL, NMNAT2, TSEN15, ENSG00000286378, AL691515.2, GLRX2, DENND1B, AC104461.1, LOC124900414, IGFN1, PHLDA3, ENSG00000223396, NAV1, ENSG00000232296, PTPN7, RABIF, LINC01353, NUAK2, LEMD1, RASSF5,
CR2, ENSG00000224260, NENF, LOC105372906, NSL1, TATDN3, FLVCR1, FLVCR1-DT, VASH2, ANGEL2, KCTD3, LINC01653, BPNT1, AL513314.1, SUSD4, DEGS1, TMEM63A, PYCR2, ENSG00000255835, PARP1, ENSG00000177770, CDC42BPA, RAB4A, RAB4A-AS1, C1orf198,
RNU6-1211P, MAP3K21, COA6, LINC01354, ENSG00000288760, AL161640.2, AL160408.2, ENSG00000289377, ENSG00000258082, TOMM20, SNORA14B, MTND4P10, MTND4LP21, MTND3P8, ERO1B, ENSG00000213026, SPMIP3, DESI2, ENSG00000227671, GCSAML, OR6R1P, MIR5699, DIP2C-AS1, ADARB2, AL451164.1,
LINC02669, AC022535.1, LINC00705, ENSG00000291045, ENSG00000270427, IL15RA, LINC00710, CELF2-AS2, CDC123, NUDT5, CAMK1D, BEND7, PRPF18, FAM107B, DCLRE1C, MEIG1, ACBD7, FAM171A1, VIM, ST8SIA6, STAM, STAM-DT, ENSG00000238246, AC069549.2, ENSG00000230112,
ENSG00000279631, BMI1, MSRB2, ENSG00000286924, MKX, LINC02652, MAP3K8, ENSG00000289874, LOC100505502, PARD3, AL603824.1, FZD8, HSD17B7P2, ENSG00000228882, LOC441666, ZNF37BP, CUBNP1, ENSG00000230555, ZNF22-AS1, ZNF22, CEP164P1, WASHC2C, ENSG00000290460, SLC18A3, WASHC2A,
WASHC2EP, DKK1, PHYHIPL, AL592430.2, ZNF365, ENSG00000285837, LOC283045, ENSG00000224412, REEP3, MRPL35P2, ENSG00000233590, STOX1, ENSG00000229097, CHST3, SPOCK2, ENSG00000215086, ZSWIM8, DUSP13B, ENSG00000227271, DLG5, RPS24, ZCCHC24, ENSG00000235924, TSPAN14, ENSG00000226659,
CDHR1, TNPO1P1, ENSG00000233189, ENSG00000223993, LOC101929662, GRID1-AS1, ENSG00000278333, AC067750.1, ENSG00000271880, ENSG00000272734, AL136982.7, AL138767.1, IFIT5, ENSG00000224851, AL358613.2, ENSG00000232805, ENSG00000237417, FRA10AC1, ENSG00000237885, CCNJ, NPM1P25, SLIT1-AS1, ANKRD2, GOLGA7B, GOLGA7B-DT,
PDZD7, ENSG00000288844, KCNIP2-AS1, KCNIP2, PSD, SLC68A1, ARL3, SFXN2, RNU6-1231P, RPS15AP29, SH3PXD2A, GSTO1, ADRA2A, ACSL5, ABLIM1, FHIP2A, ENO4, EMX2, AL356419.1, PRLHR, NANOS1, LINC03036, GRK5, FGFR2, LINC02641,
AL357127.1, FAM53B, ENSG00000214807, CTBP2, FANK1, C10orf90, INSYN2A, PTPRE, MKI67, LOC124902559, ENSG00000289087, MGMT, ENSG00000235010, LRRC27, NKX6-2, ENSG00000232903, LINC01168, VENTX, CYP2E1, MIR6743, LOC124906938, EPS8L2, GATD1, GATD1-DT, SLC25A22,
PANO1, CRACR2B, AP006621.1, LSP1, IGF2, ASCL2, CDKN1C, SLC67A1, ZNF195, AC127526.5, MMP26, OR51J1, UBQLN3, OR56A5, NLRP14, AC107884.2, ENSG00000170688, TUB, LMO1, TRIM66, SBF2-AS1, AC124276.1, PLEKHA7, ENSG00000290957, SERGEF,
ENSG00000255270, LUZP2, BDNF, DEPDC7, ABTB2, CAT, PAMR1, RAG1, TRAF6, ENSG00000280331, IFTAP, RAG2, C11orf96, ALX4, MAPK8IP1, FREY1, DGKZ, AC021573.1, NR1H3, SPI1, OR4A41P, ENSG00000254518, SEPTIN7P11, SERPING1, ENSG00000290827,
OR4D9, LOC102723575, OOSP3, MS4A6E, MS4A14, SLC15A3, VWCE, TMEM216, SAXO4, SCGB1D2, ENSG00000255213, MTA2, PLAAT5, ATL3, RTN3, SPINDOC, OTUB1, MACROD1, STIP1, ENSG00000289486, FERMT3, PPP1R14B, PPP1R14B-AS1, AP003774.1, RASGRP2,
CDC42BPG, MAJIN, PDCL2P2, DPF2, FAUP4, MASCRNA, TALAM1, SIPA1, MUS81, CST6, CD248, SLC29A2, ACTN3, LRFN4, SYT12, MIR6860, AIP, ENSG00000227834, GAL, LINC02747, OR7E4P, AP003498.2, INPPL1, FCHSD2, P2RY2,
LOC124902709, ARHGEF17, FAM168A, UCP2, AP003717.4, C2CD3, PPME1, PGM2L1, AP001085.1, MIR548AL, GDPD5, AP002815.1, WNT11, AP001189.4, B3GNT6, RSF1, AAMDC, LOC124902723, ENSG00000274006, CCDC83, ENSG00000279742, AP003059.2, TMEM135, RAB38, DEUP1,
SRSF8, YAP1, ENSG00000254433, ASS1P13, ZC3H12C, PIH1D2, NKAPD1, ANKK1, ZBTB16, ENSG00000289230, REXO2, CADM1, TMPRSS4, PHLDB1, LOC107984399, POU2F3, ARHGEF12, UBASH3B, CRTAM, GRAMD1B, ESAM, ESAM-AS1, PKNOX2, PKNOX2-DT, TIRAP,
TIRAP-AS1, ZNF123P, ZBTB44-DT, ZBTB44, NTM-AS3, ENSG00000279711, IGSF9B, GLB1L3, ENSG00000289399, GLB1L2, B4GALNT3, NINJ2, NINJ2-AS1, ENSG00000289832, DCP1B, AC005342.1, TEAD4, CCND2, ENSG00000285901, AC005832.1, KCNA6, LINC02443, NCAPD2, MRPL51, TPI1,
ENO2, C1S, ENSG00000213443, GCNAP1, ENSG00000256237, MIR614, ENSG00000214772, ARHGDIB, RERG, ENSG00000256756, PLEKHA5, KCNJ8, LMNTD1, AC022509.3, INTS13, FGFR1OP2, SMCO2, BMAL2-AS1, AC009509.2, PTHLH, PKP2, SYT10, AC121334.3, SLC2A13, PRICKLE1,
DBX2, ENSG00000257319, PCED1B-AS1, HDAC7, ZNF641, AC090115.1, WNT1, PRPF40B, FAM186A, AC068987.1, AC068987.2, TMDD1, ENSG00000257402, ESPL1, MYG1, SUOX, IKZF4, SLC39A5, ENSG00000144785, CNPY2, GLS2, ENSG00000285528, ENSG00000278400, ACKR5, ZBTB39,
LOC124902947, B4GALNT1, OS9, AGAP2, CYP27B1, ATP23, SLC16A7, ENSG00000287618, AC025262.4, AC026124.2, LINC02454, ENSG00000256083, IRAK3, NTAN1P3, ENSG00000257818, ENSG00000258168, PTPRR, KRR1, ENSG00000257777, PHLDA1, ENSG00000257839, SYT1, ENSG00000258048, TMTC2, AC090679.2,
AC090679.3, NTS, ENSG00000258179, GALNT4, ENSG00000270344, AC009522.1, ENSG00000257512, PLXNC1, MIR5700, TMCC3, NTN4, MIR135A2, ENSG00000277081, ENSG00000279798, MIR4303, PAH, HCFC2, GLT8D2, CHST11, AC079174.1, RNU7-94P, POLR3B, ENSG00000257444, LOC124900324, WSCD2
